Organism: Homo sapiens
Source: Enrichr library lncHUB lncRNA Co-Expression
Set type: genes whose expression correlates most with the named gene across public RNA-seq samples
Resource: https://amp.pharm.mssm.edu/lnchub/

Genes (100):
- ABHD18 (abhydrolase domain containing 18)
- ADGRE2 (adhesion G protein-coupled receptor E2)
- AGO3 (argonaute RISC catalytic component 3)
- AGO4 (argonaute RISC component 4)
- ANKAR (ankyrin and armadillo repeat containing)
- ANKRD36B (ankyrin repeat domain 36B)
- ANKRD44 (ankyrin repeat domain 44)
- ARID1B (AT-rich interaction domain 1B)
- ARL17A (ARF like GTPase 17A)
- ARL17B (ARF like GTPase 17B)
- ARRDC5 (arrestin domain containing 5)
- ATAD5 (ATPase family AAA domain containing 5)
- ATG16L2 (autophagy related 16 like 2)
- ATP8B4 (ATPase phospholipid transporting 8B4 (putative))
- ATXN3 (ataxin 3)
- BAZ2B (bromodomain adjacent to zinc finger domain 2B)
- BIN2 (bridging integrator 2)
- BTBD18 (BTB domain containing 18)
- C11orf21 (chromosome 11 open reading frame 21)
- C16orf54 (chromosome 16 open reading frame 54)
- CARD8 (caspase recruitment domain family member 8)
- CCDC200 (coiled-coil domain containing 200)
- CCNL1 (cyclin L1)
- CD33 (CD33 molecule)
- CLEC12A (C-type lectin domain family 12 member A)
- CNTRL (centriolin)
- CSF3R (colony stimulating factor 3 receptor)
- DOCK2 (dedicator of cytokinesis 2)
- DOCK8 (dedicator of cytokinesis 8)
- EBLN2 (endogenous Bornavirus like nucleoprotein 2)
- EVI2B (ecotropic viral integration site 2B)
- FAM186B (family with sequence similarity 186 member B)
- FLT3 (fms related receptor tyrosine kinase 3)
- GAB3 (GRB2 associated binding protein 3)
- GAPT (GRB2 binding adaptor protein, transmembrane)
- GCNT7 (glucosaminyl (N-acetyl) transferase family member 7)
- HACD4 (3-hydroxyacyl-CoA dehydratase 4)
- HELB (DNA helicase B)
- HELZ (helicase with zinc finger)
- INO80D (INO80 complex subunit D)
- IRAK3 (interleukin 1 receptor associated kinase 3)
- ITGA4 (integrin subunit alpha 4)
- LRRC37A (leucine rich repeat containing 37A)
- LRRC37A2 (leucine rich repeat containing 37 member A2)
- MACROH2A1 (macroH2A.1 histone)
- MDM4 (MDM4 regulator of p53)
- MIS18BP1 (MIS18 binding protein 1)
- MPHOSPH9 (M-phase phosphoprotein 9)
- MYO1F (myosin IF)
- NAIP (NLR family apoptosis inhibitory protein)
- NCKAP1L (NCK associated protein 1 like)
- NFE2 (nuclear factor, erythroid 2)
- NKTR (natural killer cell triggering receptor)
- NPIPB5 (nuclear pore complex interacting protein family member B5)
- NPIPB6 (nuclear pore complex interacting protein family member B6)
- NPIPB8 (nuclear pore complex interacting protein family member B8)
- NPIPB9 (nuclear pore complex interacting protein family member B9)
- NUTM2G (NUT family member 2G)
- OCLM
- OGT (O-linked N-acetylglucosamine (GlcNAc) transferase)
- PAN3 (poly(A) specific ribonuclease subunit PAN3)
- PEAK3 (PEAK family member 3)
- PHIP (PHIP subunit of CUL4-Ring ligase complex)
- PIK3CG (phosphatidylinositol-4,5-bisphosphate 3-kinase catalytic subunit gamma)
- PIKFYVE (phosphoinositide kinase, FYVE-type zinc finger containing)
- POU5F2 (POU domain class 5, transcription factor 2)
- RASGRP4 (RAS guanyl releasing protein 4)
- RC3H1 (ring finger and CCCH-type domains 1)
- RGS18 (regulator of G protein signaling 18)
- RPA4 (replication protein A4)
- RSKR (ribosomal protein S6 kinase related)
- S100Z (S100 calcium binding protein Z)
- SIRPB2 (signal regulatory protein beta 2)
- SPDYE1 (speedy/RINGO cell cycle regulator family member E1)
- SPDYE16 (speedy/RINGO cell cycle regulator family member E16)
- SPDYE2 (speedy/RINGO cell cycle regulator family member E2)
- SPDYE21 (speedy/RINGO cell cycle regulator family member E21)
- SPDYE2B (speedy/RINGO cell cycle regulator family member E2B)
- SPDYE5 (speedy/RINGO cell cycle regulator family member E5)
- SPDYE6 (speedy/RINGO cell cycle regulator family member E6)
- SPDYE8 (speedy/RINGO cell cycle regulator family member E8)
- SPDYE9 (speedy/RINGO cell cycle regulator family member E9)
- SPN (sialophorin)
- TAS2R43 (taste 2 receptor member 43)
- TAS2R46 (taste 2 receptor member 46)
- TEC (tec protein tyrosine kinase)
- TET2 (tet methylcytosine dioxygenase 2)
- TEX52 (testis expressed 52)
- TMEM71 (transmembrane protein 71)
- TNRC6B (trinucleotide repeat containing adaptor 6B)
- TSSK4 (testis specific serine kinase 4)
- USP15 (ubiquitin specific peptidase 15)
- VPS13C (vacuolar protein sorting 13 homolog C)
- WDFY2 (WD repeat and FYVE domain containing 2)
- ZMYM6 (zinc finger MYM-type containing 6)
- ZNF169 (zinc finger protein 169)
- ZNF207 (zinc finger protein 207)
- ZNF66 (zinc finger protein 66)
- ZNF808 (zinc finger protein 808)
- ZNF852 (zinc finger protein 852)

Gene set: CDC42-IT1
